Organism: Drosophila melanogaster
Source: FlyBase phenotype annotations (phenotypic class, or the anatomical structure affected)

Genes whose perturbation gives this phenotype (1):
- pHCl-2 (pH-sensitive chloride channel 2): pHCl-2<pTV-Cherry> (larval stage) PMID:32269334

Phenotype: embryonic/larval midgut interstitial cell
Columnar cell of the middle midgut, with short microvilli and deep infolding of the basement membrane forming a basal labyrinth. In the anterior region of the middle midgut, these cells alternate with copper cells. Their diameter increases from anterior to posterior.
Identifier: FBbt:00001888
Synonyms: larval midgut interstitial cell
Parent terms: is a midgut interstitial cell; is a larval midgut enterocyte; part of embryonic/larval middle midgut
